Organism: Mus musculus
Source: singleCellBase
Tissue: Embros

Markers, PMID 29937202 (5):
- Epcam (epithelial cell adhesion molecule)
- Foxa2 (forkhead box A2)
- Gata4 (GATA binding protein 4)
- Gata6 (GATA binding protein 6)
- Sox17 (SRY (sex determining region Y)-box 17)

Cell type: Reprogrammed cells in stage i, Embros
Papers: Single-Cell RNA-Seq Reveals Dynamic Early Embryonic-like Programs during Chemical Reprogramming
